Gene set: dissociation
Species: Homo sapiens
Database: Harmonizome dataset GeneRIF Biological Term Annotations
Set type: biological term
Association: gene-biological term associations from literature-supported statements describing functions of genes
Measurement: association by literature curation

Genes (418):
ABCA1, ABCE1, ABCG2, AGTR1, AHCY, AICDA, AIMP1, AKT1, AKT1S1, ALB, ALCAM, AMH, AMHR2, ANKK1, APEX1, APOBEC3G, APOE, APP, AR, ARF1, ARHGDIA, ARHGDIB, ARRB1, ARRB2, ATG7,
ATM, ATP2B4, AURKA, AURKB, BAD, BANF1, BAX, BAZ1B, BCL2, BCL2L1, BCR, BECN1, BID, BLM, BMI1, BRCA1, BRIP1, C5, CA2, CACNA1A, CACNG2, CALB1, CALM1, CAMK2A, CARM1,
CBL, CBX5, CCAR2, CCL2, CCNE1, CCNT1, CCR2, CCR5, CCR7, CD151, CD274, CD4, CD99, CDC20, CDC25C, CDC42, CDH1, CDH2, CDK1, CDK9, CDKL2, CEP135, CEP250, CERT1, CHEK1,
CHEK2, CHUK, CLDN1, CLSPN, CMIP, COL1A2, COPS5, CR2, CREB1, CRKL, CRP, CRYAA, CRYAB, CSNK2A1, CTNNB1, CTR9, CTTN, CUL3, CXCL8, CYP19A1, CYP2B6, DAG1, DAPK1, DARS1, DAZ1,
DAZAP1, DCLRE1C, DGKZ, DIABLO, DMC1, DNAJB1, DRD2, DSG1, DSG3, E2F1, E2F4, E2F6, ECT2, EFNA1, EIF2AK2, EIF4E, EIF4EBP1, ELN, EMD, EPB41, EPO, ERCC3, ERN1, ESR1, ESR2,
ETS1, F11, F2RL1, F3, F5, F8, F8A1, FADD, FBLN5, FBN1, FCER1A, FCGR3A, FEZ1, FGF14, FGF2, FKBP5, FLI1, FOXO6, FRMD7, FYN, GAB2, GAPDH, GBF1, GCK, GGH,
GH1, GHR, GLRX3, GNAI1, GNL3, GPSM1, GPSM3, GRIA1, GRIN2B, GRK2, GSTA1, GZMB, H1-1, HBA2, HBB, HBS1L, HCAR2, HDAC1, HDAC2, HDAC3, HDAC4, HDAC5, HDAC6, HEXIM1, HGS,
HIF1A, HIPK2, HK1, HK2, HLA-DQA1, HLA-DQB2, HMGA1, HNF1A, HOMER1, HPSE, HRAS, HSPA5, HSPB1, HSPE1, HSPG2, HTR1A, HUWE1, IFI35, IFNG, IGF2, IKBKG, IL18, ILK, INHA, INPP5D,
INS, INSR, IQGAP1, ITGA2B, ITGA4, ITGAL, ITGB1, ITGB3, ITPR3, JAML, JDP2, KAT2B, KCNK2, KDM1A, KEAP1, KIDINS220, KIT, KLF4, KMT2A, KRAS, LCK, LDLR, LEF1, LEP, LEPR,
LHCGR, LILRB1, LPL, LRP1, LRP2, LRRK2, LYN, MAD2L1BP, MAP3K5, MAPK1, MAPK3, MAPK8, MAPT, MARCHF9, MASP1, MASP2, MAVS, MCL1, MCMBP, MDM2, MERTK, MFAP2, MFN2, MIR192, MKNK1,
MMP7, MMP9, MTOR, MYC, MYH9, NBN, NCK1, NCOA1, NCOR1, NCOR2, NECTIN1, NFKB1, NFKBIA, NGB, NGFR, NHERF1, NMI, NRG1, NSF, NUCB1, NUCLEOLIN, NUFIP1, NVL, OCLN, OPRD1,
OPRM1, PAK6, PDCD1, PDCD1LG2, PDGFRB, PDIA2, PDIA3, PDK2, PELO, PEX1, PEX26, PEX6, PIGR, PIK3R1, PIN1, PITPNM1, PLAU, PLIN2, PLK1, PLK3, PML, POGZ, PPARG, PPM1D, PPP1R11,
PPP1R13L, PPP1R7, PRDX1, PRF1, PRKAA1, PRKACA, PRKAR1A, PRKCB, PRKCD, PRKDC, PRL, PRMT1, PRMT6, PROC, PROS1, PSIP1, PTH1R, PTK2, PTPA, PTPN1, PTPN6, PXN, RAB11A, RAB7A, RAC1,
RACGAP1, RAD21, RAD51, RAD54L, RAN, RAP2A, RARG, RB1, RBP1, RCOR1, RELA, RPS16, RXRB, RYR1, RYR2, S100P, SCN8A, SDHA, SDHB, SELE, SELP, SELPLG, SERPINE1, SIGMAR1, SIN3A,
SIRT1, SIRT2, SLBP, SLC18A3, SLC1A1, SLC4A1, SLC6A4, SMAD3, SMC1A, SNCA, SNRPA, SOD1, SORBS3, SOST, SP1, SP100, SPINK5, SRC, STAG2, STAM, STAMBP, STAT1, STING1, SUMO1, SYK,
SYT1, SYT7, TAF1, TAPBP, TBCE, TBX21, TCF7L2, TFAP2A, TFPI, TGFB1, THRB, TLR2, TLR4, TNFSF10, TNNC1, TNNI3, TNNT2, TNXB, TOP1, TP53, TSHR, TTR, TXN, UBE2D3, UBE2L3,
UGP2, ULK1, USP8, VAV1, VCAM1, VCL, VDAC1, VDR, VLDLR, WASF1, WNT1, WRN, XRCC5, XRCC6, YWHAZ, ZMYM2, ZNF420, ZYX
